mRNA cis splicing via spliceosome
Homo sapiens, miEAA, miRPathDB GO Biological process mature

microRNAs (2):
hsa-miR-149-5p, hsa-miR-193b-3p
